Helicase, C-terminal
Homo sapiens, Harmonizome dataset InterPro Predicted Protein Domain Annotations

Link: https://www.ebi.ac.uk/interpro/entry/IPR001650
Set type: protein domain
Association: protein-protein domain associations by sequence similarity to domain signatures
Measurement: association by computational motif search

Genes (108):
- DDX19B (DEAD-box helicase 19B)
- HLTF (helicase like transcription factor)
- DDX59 (DEAD-box helicase 59)
- SUPV3L1 (Suv3 like RNA helicase)
- DDX21 (DExD-box helicase 21)
- DDX49 (DEAD-box helicase 49)
- EIF4A2 (eukaryotic translation initiation factor 4A2)
- RAD54B (RAD54 homolog B)
- DHX30 (DExH-box helicase 30)
- HELQ (helicase, POLQ like)
- DHX40 (DEAH-box helicase 40)
- TTF2 (transcription termination factor 2)
- DDX60 (DExD/H-box helicase 60)
- DDX18 (DEAD-box helicase 18)
- DHX34 (DExH-box helicase 34)
- DHX15 (DEAH-box helicase 15)
- ATRX (ATRX chromatin remodeler)
- DDX27 (DEAD-box helicase 27)
- YTHDC2 (YTH N6-methyladenosine RNA binding protein C2)
- FANCM (FA complementation group M)
- CHD1 (chromodomain helicase DNA binding protein 1)
- DDX3X (DEAD-box helicase 3 X-linked)
- DDX24 (DEAD-box helicase 24)
- DHX37 (DEAH-box helicase 37)
- SMARCAD1 (SNF2 related chromatin remodeling ATPase with DExD box 1)
- TDRD9 (tudor domain containing 9)
- DDX39A (DExD-box helicase 39A)
- RECQL5 (RecQ like helicase 5)
- DQX1 (DEAQ-box RNA dependent ATPase 1)
- SRCAP (Snf2 related CREBBP activator protein)
- ZRANB3 (zinc finger RANBP2-type containing 3)
- DDX25 (DEAD-box helicase 25)
- DDX47 (DEAD-box helicase 47)
- DHX33 (DEAH-box helicase 33)
- WRN (WRN RecQ like helicase)
- ERCC6 (ERCC excision repair 6, chromatin remodeling factor)
- DHX8 (DEAH-box helicase 8)
- SNRNP200 (small nuclear ribonucleoprotein U5 subunit 200)
- DDX43 (DEAD-box helicase 43)
- DDX4 (DEAD-box helicase 4)
- SHPRH (SNF2 histone linker PHD RING helicase)
- EIF4A1 (eukaryotic translation initiation factor 4A1)
- DHX29 (DExH-box helicase 29)
- DDX31 (DEAD-box helicase 31)
- SMARCA2 (SWI/SNF related BAF chromatin remodeling complex subunit ATPase 2)
- ERCC6L2 (ERCC excision repair 6 like 2)
- DDX42 (DEAD-box helicase 42)
- DDX46 (DEAD-box helicase 46)
- DDX60L (DExD/H-box 60 like)
- DDX53 (DEAD-box helicase 53)
- RAD54L2 (RAD54 like 2)
- INO80 (INO80 complex ATPase subunit)
- CHD7 (chromodomain helicase DNA binding protein 7)
- DDX5 (DEAD-box helicase 5)
- CHD3 (chromodomain helicase DNA binding protein 3)
- DDX3Y (DEAD-box helicase 3 Y-linked)
- CHD8 (chromodomain helicase DNA binding protein 8)
- CHD5 (chromodomain helicase DNA binding protein 5)
- BTAF1 (B-TFIID TATA-box binding protein associated factor 1)
- DHX35 (DEAH-box helicase 35)
- RECQL4 (RecQ like helicase 4)
- DHX36 (DEAH-box helicase 36)
- DDX56 (DEAD-box helicase 56)
- DICER1 (dicer 1, ribonuclease III)
- SKIC2 (SKI2 subunit of superkiller complex)
- MTREX (Mtr4 exosome RNA helicase)
- DDX51 (DEAD-box helicase 51)
- CHD4 (chromodomain helicase DNA binding protein 4)
- IFIH1 (interferon induced with helicase C domain 1)
- SMARCA5 (SNF2 related chromatin remodeling ATPase 5)
- ERCC3 (ERCC excision repair 3, TFIIH core complex helicase subunit)
- EP400 (E1A binding protein p400)
- DDX28 (DEAD-box helicase 28)
- ASCC3 (activating signal cointegrator 1 complex subunit 3)
- DHX58 (DExH-box helicase 58)
- DHX9 (DExH-box helicase 9)
- CHD9 (chromodomain helicase DNA binding protein 9)
- DHX57 (DExH-box helicase 57)
- DDX41 (DEAD-box helicase 41)
- DDX55 (DEAD-box helicase 55)
- SMARCA4 (SWI/SNF related BAF chromatin remodeling complex subunit ATPase 4)
- DDX20 (DEAD-box helicase 20)
- DDX17 (DEAD-box helicase 17)
- DDX6 (DEAD-box helicase 6)
- DDX52 (DExD-box helicase 52)
- DDX1 (DEAD-box helicase 1)
- SMARCAL1 (SNF2 related chromatin remodeling annealing helicase 1)
- HFM1 (helicase for meiosis 1)
- DDX23 (DEAD-box helicase 23)
- RAD54L (RAD54 like)
- DDX39B (DExD-box helicase 39B)
- DDX54 (DEAD-box helicase 54)
- DHX38 (DEAH-box helicase 38)
- RIGI (RNA sensor RIG-I)
- DDX10 (DEAD-box helicase 10)
- DDX19A (DEAD-box helicase 19A)
- RECQL (RecQ like helicase)
- HELLS (helicase, lymphoid specific)
- BLM (BLM RecQ like helicase)
- CHD6 (chromodomain helicase DNA binding protein 6)
- DHX16 (DEAH-box helicase 16)
- DDX50 (DExD-box helicase 50)
- EIF4A3 (eukaryotic translation initiation factor 4A3)
- CHD2 (chromodomain helicase DNA binding protein 2)
- ERCC6L (ERCC excision repair 6 like DNA helicase)
- POLQ (DNA polymerase theta)
- CHD1L (chromodomain helicase DNA binding protein 1 like)
- SMARCA1 (SNF2 related chromatin remodeling ATPase 1)
